Disease: nephronophthisis 19
Species: Xenopus tropicalis
Database: Alliance of Genome Resources disease annotations
Description: A nephronophthisis that has material basis in homozygous or compound heterozygous mutation in the DCDC2 gene on chromosome 6p22.
Identifier: DOID:0111126
Synonyms: NPHP19
Parent terms: is a nephronophthisis
Evidence codes: IEA electronic annotation

Associated genes (1):
- dcdc2 (doublecortin domain containing 2): implicated via orthology, IEA based on DCDC2 (Hsa)
